# LN382

Organism: Homo sapiens
Source: Enrichr library DepMap CRISPR GeneDependency CellLines 2023
Set type: genes whose CRISPR knockout reduces the fitness of a cancer cell line
Resource: https://depmap.org/

Genes (345):
EMC2 ADAT3 ZFX TLN1 CIMAP3 RHOA PRUNE1 OR10C1 OR6C6 NDUFA2 MRPL54 CNN2 MMGT1 BRCA1 GJA3 PITX1 WARS2 KRTAP10-9 NSMCE1 BRD2 ATP5PO RAB6A EEFSEC CCDC12 NDUFA13
ZSWIM8 ZNRD2 DDX28 AURKAIP1 POLE4 E2F3 TRUB2 HNRNPA1 ICE2 CIAO2A CCND3 FOSL1 MRPS35 DHX30 APEX2 RBSN NSUN4 KIF18B CD2BP2 MRPS25 ITGB5 LIAS SETDB1 ANAPC13 ELOF1
UTP14A VPS45 KRTAP5-1 PPME1 TEAD1 SLC25A38 MRPS26 ATP6V0A1 HNRNPA1L2 EFR3A MRPS27 DPH1 OR8A1 OGFR OR4C46 GFM2 PRCC DOCK7 TIMM8A PTMS TSFM UBALD1 LGALS9B COA5 CEP55
C1QBP ZNF273 MRPS15 BAP1 UBA5 ADAT2 ARHGAP11A DSCC1 POLR1G QRSL1 PRAMEF18 PDCL MPHOSPH6 BAZ1B FERMT2 RUNX2 VCL MIX23 PHF12 YIPF3 ARNT CTC1 PRORP EARS2 SOWAHC
LEMD2 ARTN UBAP2L NCKAP1 HSD17B12 ANKRD65 MRPL23 C9orf78 STIP1 SHLD2 FOXF1 RNASEH2A NSMCE4A CIT FLII MBTPS2 RNF40 ZZZ3 INTS14 ANKRD49 TRIM28 NDUFA8 ZC3H13 TSLIG3B DDX1
CTDNEP1 MRPL47 ELAVL1 TSEN34 LCE3A MCMBP RASA4 KRTAP4-3 MBTD1 TFAP4 RICTOR USE1 SMS BRAT1 MTIF2 KDSR KRT18 PTK2 UBE2V1 NDUFS2 TRMT61A STN1 CNOT11 AIFM1 RANBP1
METTL17 FOXK1 H2AC7 ZC3H10 ARPC2 INTS15 CHTF18 SLC25A37 MRPL14 MRPL46 RPUSD4 CENPP KRTAP5-3 TBC1D28 EIF5B TIPRL NUP35 TADA2A POLE3 MRPL15 PAQR6 SOCS3 SSBP3 RARS2 RPP25L
ATP5MG HIGD2A NDUFS1 CYB5R4 POT1 DMRTB1 CASC3 CNTNAP3 COA3 DNLZ PDCL3 LSM12 ALX3 MAPKAP1 ITGAV LGALS9 LARS2 MTRF1L SFTA2 TECR CUL2 NDUFA6 FARS2 SCNM1 GFM1
MRE11 ATP5ME MSL1 PSMD9 THOC6 NR2C2AP C19orf25 AASDHPPT RNASEH2C OST4 ATXN10 LMNA PYURF WDR73 LENG1 NSMCE2 RNF168 GADD45GIP1 ZNHIT1 GSDMA GTF3C6 NDUFV1 MRPL16 WWTR1 SDC1
LST1 INTS10 GOLT1B ZNF236 VEZT ATG9A HEXIM1 HJV MRPL24 AGAP9 H2BC3 GPI FAM50A FOXF2 SHOC2 HEATR3 MRPS28 ANKRD52 NARS2 MED7 TAF1D INTS13 COX4I1 TPRKB RTRAF
GOLGA8N PNISR LRRC37B KRTAP9-6 KMT5B ILK MRPL20 EAF1 JUN PSTK RPL41 UBE2J2 NFE2L3 NDUFB4 HSP90AB1 SCG5 ATP2B1 ZNF468 USP17L13 MRPL28 MRPL58 BTAF1 MRPL48 IMMT UFC1
CKS2 FASN PRRC2A UFM1 MARK2 TIPARP MRPL3 NACA2 LCE1B SLC31A1 CNOT9 YEATS2 PNKP TRAF2 PDGFRB C18ORF21 TRMT6 PDZK1 TWNK CIRSR PHF23 MRPL50 GPATCH1 KDM8 SPATA31A7
KIF14 PITRM1 GOLGA8R GLRX5 TEN1 C1D SLC25A26 PDCD5 ENO1 METTL1 UBE2S SEPSECS RANBP3 COA7 PTBP1 SNRNP48 AARS2 MICOS10 RB1CC1 CCS DNAJB6 SKIC2 KATNB1 DOLK MRPS2
SMPD4 MRPL9 ORC3 MYL6 DICER1 SURF4 CYFIP1 H3C11 PC USP18 H3-4 THAP12 VOPP1 RPRD1B CHTF8 VPS4A RAB5C ARMC5 JUNB AAAS
